ZNF143 (zinc finger protein 143) (part 4 of 9)
Homo sapiens, GTRD 20.06

Method: at least one ChIP-seq meta-cluster of the factor in the promoter, -1000 to +100 bp from the transcription start site

Bound genes, continued:
CEP76, ENSG00000212743, AL161772.1, ENSG00000268100, JSRP1, ENSG00000214439, SPRED1, PTPRN2, ENSG00000234107, ZNF813, ZNF195, ENSG00000254119, MRPL51, DOCK8, CSNK2A1, HMMR, ENSG00000230337, MPHOSPH10P1, COL4A2-AS1, PHYH, OR8B6P, CDK7, ENSG00000225727, SMIM10L1, LINC00365,
AC023908.1, CFAP206, KCNMA1, AC004803.1, FCHSD2, ENSG00000272663, ITGB4, LOC101928525, NLRP1, ENSG00000258384, KDR, SNN, SH3BP5-AS1, LOC105375303, RPS3AP1, CAND1, RN7SL598P, AC099343.2, ENSG00000280415, R3HCC1L, CCNQ, RPL27P4, FBXO28, ENSG00000230955, ENSG00000216906,
ENSG00000256035, WDR26, CLDN23, MAEA, ETV2, ENSG00000277764, ENSG00000280225, AC006213.5, SLIT3, LOC105369908, TBL3, CALCB, EPM2A, ANLN, FAU, BRSK2, ZNF175, KIF16B, KRT18P17, UPRT, KANK1, MRPL47, SYTL1, MRPL52, GLO1,
ENSG00000270982, SPATA21, TCFL5, HBG2, LVRN, CASK, ENSG00000239559, RPUSD1, CYP4F3, NLGN2, ENSG00000257905, FAM218A, SIN3B, ENSG00000268997, PTRH2, LEF1-AS1, FKTN-AS1, GTF2H5, ENSG00000223473, LOC107984851, AL136964.1, ENSG00000236567, CAGE1, SLC51B, NUSAP1,
MMACHC, WDR5, H2BC18, THAP12, RNU6-1256P, GABBR1, RNU6-348P, GCNT3, DSCR8, IFI35, E2F4, RNPC3, SLC25A24, HSPBAP1, ENSG00000272916, DUSP6, MOB3C, ENSG00000273537, RAB25, FIS1, PITX2, ARHGAP42-AS1, RPL30, RECQL4, ARHGAP5,
SYTL3, BMP7, CLEC12B, ENSG00000235186, KCNAB1, NUDT8, GSTM2, LINC01470, ENSG00000272647, TMEM134, ENSG00000225711, MIR4482, SALL4, YARS1, AC090753.1, PHACTR4, MIR6134, VASN, EIF2AK2, LOC100130612, GLYCAM1, AL359694.2, SLC39A7, TNNI2, GOLGA2P5,
CRAT, LOC101929657, KCNAB3, PTPRB, CBX7, CENPV, MAF1, ENSG00000236617, SIL1, ZMIZ1-AS1, B4GALT7, CRTC1, GAS6, AC100797.1, DUSP23, FANCL, ENSG00000267532, TACR2, MGARP, DIAPH2, SAT1-DT, ENSG00000231533, ENSG00000230400, FARSA, WDR45,
MYMX, TMEM64, MT-TV, ERCC5, MON2, XRCC3, KRT1, CA9, PREP-AS1, PHF20L1, RGPD8, TRIP4, KRABD2, AC102941.1, PER3, FAM89A, QRFP, CHRNE, MEF2C, ZNF138, ATG3, TSNAX-DISC1, AASDH, RPL22P19, ENSG00000271299,
CCDC169-SOHLH2, PRR29, ENSG00000279931, SLC22A31, MIR3197, CELSR3, LOC100422399, FBXL3, LOC112268018, SDHB, BEAN1, RN7SL181P, LINC02863, CPE, MIR4634, FOXD3, BRD4, SPTBN4, BEST1, ENSG00000279946, SPA17, SLC16A13, TBX18, ZNF837, RPL37AP3,
PAF1, MAP3K2-DT, ARHGEF26-AS1, CT45A1, RELA, MOSMO, KRT18P35, KCNJ15, PGC, EXPH5, MIR5195, ZNF879, ENSG00000271495, SYN2, STUM, ENSG00000262408, ENSG00000227398, LINC02790, MYH7, TRMT10C, NRP1, MB, TEAD3, ENSG00000105793, ENSG00000263709,
TMEM214, STK25, CDS2, ING4, DNAAF6, ENSG00000226825, ENSG00000254279, OAS1, ARF5, LMNB1-DT, RPL13AP22, PPM1G, C3orf22, SLIT1-AS1, ARHGAP15, ENSG00000280266, ENSG00000279909, FLNA, AC073657.1, HERPUD2, ENSG00000257683, SATL1, ANXA7, ENSG00000248626, PHPT1,
ENSG00000262730, INPP5D, NOTCH4, ANAPC15P2, GATB, GALNT9, MIR6071, LINC01497, GMPPA, RNU6-194P, ENSG00000235044, ZNF337-AS1, SNTA1, ENSG00000115239, AC087894.2, GLCE, SCPEP1, PSRC1, RN7SL840P, MIR223HG, NBEAP4, SLK, EVPL, CKLF-CMTM1, CACNA1D,
MIR6826, GTF3C6, EIF2S2, MIR1302-5, SH3PXD2A, TAF5LP1, CLDN9, ENSG00000270893, CCNB3, RPL32P30, MT-TG, GNRHR2, ANKS6, KDM4A, ENSG00000130703, EHMT1, ENSG00000253549, ERN1, BALR6, PHLPP1, CDKN2A, PABPN1, SLC40A1, DNAJC11, EOLA2,
HSD17B3-AS1, MTARC2, RNF123, TMEM115, KANK3, MTX2, SMCR2, ENSG00000253563, CFAP221, MIR3185, AC020658.5, XBP1, AL020996.1, LINC03065, THEM6, ADAMTS12, ENSG00000265758, CTNNBIP1, MMRN1, ENSG00000236307, DYRK2, RPL6, LOC100421273, AL035425.2, SRP9,
PCGF5, SNX18, LGALS4, AC011500.3, ENSG00000139323, DPH5-DT, TTI2, WDR25, RAMP2, LUC7L3, AC009088.2, PLEKHG5, ENSG00000225806, DHCR7-DT, MAFTRR, ENSG00000230555, ARFGEF3, FXYD6, TGFA, ENSG00000251666, ENSG00000213981, DTWD2, MIR4418, CCER2, AC126773.6,
MTRES1P1, SLC30A7, ELP5, AC015712.1, NEDD9, PDE4DIP, TOMM70, EPIC1, LINC03135, SPATC1L, ENSG00000279601, KCNC4-DT, CELF6, POU6F2, ENSG00000270344, DHFR2, IGLV2-18, NADK2, PPP2R5C, ENSG00000225779, ENSG00000263345, TMEM125, GSTZ1, SNHG32, PLD2,
MTFR2, NCAPG2, GUK1, ENSG00000251196, IRGM, NOL10, TRAPPC13P1, ENSG00000260992, ENSG00000163602, KCNT1, PHF1, PPM1L, KDSR-DT, SCMH1-DT, SLC71A2, ALMS1, LEFTY3P, LRFN2, ENSG00000270494, LINC01124, TEX55, AC121764.1, IFFO2, ATP6AP1, NAP1L5,
MIMS1, ENSG00000238266, PNOC, ARHGEF6, MYO1G, POU6F1, ACBD5, SPI1, OR8B8, PAQR5, ENSG00000232815, ENSG00000268784, SLC13A4, MEIKIN, ENSG00000266117, GRB7, ZACN, BICDL1, ATPAF2, AHCTF1, MIR1273C, ZSCAN31, SLC25A37, TRBV30, ZBTB32,
SNX10, GTF2A1-AS1, ACSM4, SHISA7, ENSG00000237947, CHMP4C, TTC36-AS1, USO1, RPS19BP1, DHRS2, HBP1, FOS, LINC02848, ENSG00000256627, GIGYF2, AL360268.2, AL162391.1, TAF5, PRKAA2, COX7CP4, R3HDM1, RNF19B, SWSAP1, RNA5SP456, AC016700.3,
ENSG00000279069, ENSG00000101883, TAF9, PTGER3, ENSG00000270866, ENSG00000249494, FNIP2, PRICKLE2-AS3, CAD, TMEM128, COQ2, LINC02611, CENPB, IGKV2D-40, ENSG00000250500, ENSG00000229036, CRELD2, ENSG00000227838, LOC100130731, ATF6B, WDR7, SLC35B1, RPL36A-HNRNPH2, ZNF543, AC009365.4,
HLA-DOA, ENSG00000232610, KIF12, PXYLP1, RPL23AP92, PPP6R2, TUBA3FP, ICAM4, DMRT1, RIOK3, GOT1, ZNF579, SAGE1, LOC101927609, ENSG00000253468, ZNF793-AS1, TRIM44, AC027682.3, SPG21, RNU6-1110P, HARS1, CCDC18, TNFRSF11B, BUB1, GLIS2-AS1,
H1-2, ENSG00000237107, ZNF202, GSPT1, AP003171.1, PDCL3P6, DNER, PAAF1, AC090398.1, PM20D1, AL035701.1, RNU2-41P, ENSG00000229228, ENSG00000254871, GCH1, MRI1, LDLRAD2, ENSG00000206120, FZD5, IGLVVII-41-1, GTF2H3, AC090099.1, RPL13AP19, SSPN-AS1, KCNJ13,
NUP42, POLG, AL355870.1, OR11Q1P, FAM157D, GATC, AC113398.2, ESPL1, LOC101929698, EPM2AIP1, FRY, AL592166.1, AC023469.2, ENSG00000238164, TEX26-AS1, AP2M1, ZNF286A, AC004231.3, CREB3L4, LOC124901196, SPINK5, PRKAA1, RPSAP72, ELP3, ABCA6,
ZMYM6, ZMAT5, KCNJ3, PPL, HROB, RPL3P6, SNORA51, CRYBG3, ATXN2, HSD17B1P1, MPZL1, ANKMY2, WDR90, ENSG00000267148, TMEM18, RPS4X, OXTR, BPNT1, KCTD2, TTC7B, PLOD3, MAP1LC3A, MIR548AQ, EPHB3, CCDC88B,
SPIRE2, ENSG00000283663, ENSG00000236262, AC021818.1, MAT2A, ENSG00000259864, RNU5F-1, POTEA, AC012645.4, ENSG00000228782, PPP1R1C, MRPS15, GLTP, TRAJ53, LINC01671, FCAMR, RALA, QTRT1, SMAD4, JAKMIP1-DT, AC015912.3, ENSG00000272661, PSMB6, MYO18B, MIR1185-1,
MITF, ENSG00000267047, PCSK7, RBM4B, UCHL5, LOC100507384, LOC100420864, ARIH2, CEP72, SEC24D, PIM3, RPS17, KIAA1586, AC108097.1, CASKIN1, PSG8, LINC01780, LINC03013, ENSG00000221879, MAGI1-IT1, VARS2, AP3S2, GCLC, ENSG00000267022, SNORD28,
MT1E, ENSG00000220412, DHRS9, SS18L1, RNU6-397P, SYT2, EIF3B, ARHGAP36, CGRRF1, DGAT2, HRH1, AC068831.6, TMEM105, RNU6-951P, LTAP1, NSFL1C, RNU1-38P, LRR1, IGLV3-21, ZBTB1, NOP9, AC114956.1, DYNLRB2, SLC2A4, MTND6P4,
ENSG00000259560, RNU6-1311P, ENSG00000248621, LOC101929269, AVEN, RNU4-1, ENSG00000272677, U2AF1, AC009950.1, ACOT13, AL033381.1, KRTCAP3, MIR7155, MAML2, RAP1GAP2, GPC4, GEN1, SOX21, HEYL, DNAJC3, CFAP73, AC087439.1, LINC01890, CEBPZ, ENSG00000249846,
PIK3CB, FHIP2A, KBTBD8, OXER1, SHBG, GPD2, NPTX1, UBE3A, PIGBOS1, AC138932.5, ENSG00000200741, ENSG00000280136, LOC101927253, BLACAT1, DCBLD1, AL157938.2, AC079313.2, DYNLT4, ENSG00000213032, RNF19A, RPL35P10, SNORD43, ENSG00000261202, TTC7A, CD69,
JUNB, EOLA1, PRPF38B, PFKFB4, ENSG00000226864, RPL17-C18orf32, TIGD2, AC034102.6, TBC1D15, DHX9, POU3F1, AZI2, PRSS51, ENSG00000200091, KCNV1, AC102797.1, AL157400.1, TTC31, PRR7, ENSG00000271888, ENSG00000280275, AATF, AC068483.1, TNFRSF10A, ENSG00000255517,
LEPR, ENSG00000218672, CDH4-AS1, PRORSD1P, ENSG00000248727, NAP1L3, FEM1A, RNU6-826P, MAK, HK2-DT, ZNF569, ACSBG1, MFAP2, MFSD2A, HCFC2, ETHE1, TPBG, AC005740.4, ENSG00000115934, LINC01508, DOCK10, ENSG00000255583, ENSG00000237646, FIZ1, MIR425,
KCNIP2-AS1, DNAJC5B, FNDC8, SRRM2-AS1, INPP5A, SMAD1-AS2, EPB41L1, DNAH11, TINF2, NR5A1, FNIP1, LTBP3, ZNF211, SNORD83B, LINC01128, TIMM8A, BARHL1, TPCN2, MTMR3, PPEF1, BPNT2, CILK1, STING1, TRAPPC14, GNA14,
NID2, SLC26A5, FCRLA, RRAS, FPGT, RPL13AP18, PDZD4, ZNF83, ENSG00000261514, TMBIM7P, ECE1, DNPEP-AS1, GET3, SAXO3, SIRPB2, CARMIL2, MZT2A, MIR3651, AAGAB, LOC100422564, MTND4P6, EPS15, DPP9-AS1, PFN1, CIAO3,
AC005972.1, RBM48, SYCE3, AC078880.1, CYP26A1, CAV2-DT, ENSG00000259215, HLTF, RASSF1, ENSG00000280129, SNTB1, PRSS16, GIGYF1, ACY1, TIGD6, ENSG00000243810, VPS13B-DT, MIR4421, LOC105370792, ESYT1, TMEM86A, IGHVII-28-1, CCND1, NKAPP1, ENSG00000253348,
VMA22, RN7SKP175, NEUROD4, BRMS1L, SLCO4A1, COPS8, ENSG00000250376, TYK2, PHF19, RNU6-1276P, LOC101928596, LINC02168, RN7SL832P, RPL34P18, LINC01270, CD44-DT, CD99L2, ENSG00000213234, SETD4, ENSG00000233203, ENSG00000254537, ENSG00000227406, ENSG00000264373, CTNNBIP1-AS1, NXPH4,
AC131254.2, DNAJB6P4, LOXL1, MIR4258, CDRT4, ISCA2, DIP2A, ADORA2A, USP31, IGFBP3, ENSG00000259558, LINC00612, TNFAIP2, AC124067.4, ENSG00000250061, GRIK5, CTSO, HDAC7, HERC5, ENSG00000259637, ENSG00000196605, STPG4, STK24, TMEM53, APOA4,
ENSG00000260908, ENSG00000228415, MAMLD1, TATDN1, PLIN3, LOC124903956, BTBD10, AP001453.1, LEF1, LINC02709, CLNK, GLIS2, TCP10L, TSLIG3C, ENSG00000279500, RN7SKP129, BX284668.6, ENSG00000232756, ACAD9, BAZ1B, ZNF793, ABCA1, UBA5, AL590440.1, HCCS,
FGF12-AS1, CGB7, RRAS2, RBM7, PEG10, DENND10, ENSG00000186301, LSM4, AP006287.2, ENSG00000270607, C1S, SAP18P1, NAALADL2, TAX1BP3, MTX3, LY86-AS1, VSX1, ANKRD36BP2, ENSG00000216624, SLC7A2, ENSG00000267348, ADGRF4, ENSG00000229112, ATG4D, LINGO1-AS2,
PIGH, LOC124903629, RFX5-AS1, AC133106.1, CRADD, ENSG00000250244, HS3ST2, ENSG00000283208, TMEM260, FAM53A, SIPA1L1-AS1, ENSG00000267179, RBAK-RBAKDN, TERT, SLC25A3, SLC39A12-AS1, QPRT, AL589765.6, AC005759.1, EHF, LOC100506224, MLXIP, BDNF, PSTPIP2, TMEM40,
LONP1, PBLD, DPEP1, ADK, RNU6-531P, ENSG00000245910, ERGIC1, AL359551.1, RACK1, ENSG00000257048, ALDH1A1, LINC02511, ENSG00000250971, ANAPC13, AC017100.1, TDRKH, AMMECR1, CLCNKB, NUTF2, AC005381.1, GALNT7-DT, GPAT4, MAMDC4, TGFB2, TUBGCP2,
RHOB, ENSG00000223797, ZNF292, RRAGD, ENSG00000231881, EIF3A, APPL1, PROX1-AS1, ENSG00000204860, GCHFR, CDO1, RN7SL68P, NUDCD2, RNU6-392P, TBCA, SRSF7, PTPN1, TRAV18, ENOSF1, TMEM183A, OVOL1, MED29, ENSG00000186493, SLC35A3, CABP1-DT,
ENSG00000228791, MTSS2, SAXO6, DCUN1D2, AP000873.4, FOXC2, MTAP, BANP, AC127496.5, ERF, SLC38A10, IL1RN, ENSG00000213117, BRD9, CPAP, MIR3126, LOC101928532, TTL, ENSG00000250825, RNU6-1175P, TVP23A, ENSG00000279908, BX322559.1, PCDHB7, ENSG00000279672,
MATN1-AS1, TENM2, CAPNS1P1, USH2A-AS2, LHX1, PCDHA11, ENSG00000241547, ENSG00000278945, ENSG00000246851, TARBP2, WBP2NL, ITFG1, LAMA5, PTPMT1, AP001432.1, SEC1P, THBS3-AS1, NPAS3, ENSG00000239527, ENSG00000271600, SNORA70G, ENSG00000186076, FP565171.1, CLUHP3, AP003419.2,
DERA, TXLNG, MIR4251, AC012081.1, NUMBL, SPSB1, ENSG00000221514, RPL21P7, GPD1L, AC116366.1, LINC01485, PRPF39, PROZ, RPSAP31, ELOVL7, LINC02803, ENSG00000225422, AC092725.1, NARF, ACTL6A, AL358215.2, GBA1, AC144836.1, TRAPPC3, RIMS3,
AC007749.1, ZNF160, ENSG00000249565, ENSG00000251548, BOC, TRPM4, ENO1, ENSG00000277486, SLC28A2-AS1, RBPJL, PPP2R1B, GLYATL1, SAP130, SNORA74C-1, LOC124902280, FAT3, CCZ1B, KATNIP, ENSG00000198948, ENSG00000256826, MIR5691, ENSG00000261487, HCG25, SEPHS2, ENSG00000260352,
TMEM51, CASP8AP2, TRAM1, RPP38, AC124319.1, ALG10, TNIK, MT-TN, ADD2, NPAS1, GBX2-AS1, SLC60A2, AL020997.2, PDCD4, MIR504, LOC105373223, MTIF3, ENSG00000260404, ENSG00000270980, AC069148.1, RPL36P20, CNNM3, BLMH, FZD4, DAGLB,
APCDD1, YWHAH, AC121338.2, MAPKAPK2, GPI, ZNF552, AGAP1, ANKRD42, MRPS17, IGF1R, KHDC1, AP4M1, AC022167.2, ZFHX2, LOC124900220, AC008667.4, SMC3, GRAMD2A, GUCY1A2, PHYKPL, UPF3B, ENSG00000233170, AC007029.1, DEPDC7, IFT88,
RNU1-115P, LMAN2L, RNA5SP325, ENSG00000258325, AC087752.3, AL592114.3, RNU6-678P, NFKB1, PHKA1, NLRP12, ST6GALNAC4, CENPF, ZNF839, ZNF691-DT, E2F6, SLC22A4, PHF21A, ZNF519, ACTR3B, ENSG00000267036, AL161668.1, ALG3P1, INTS7, AC090607.4, RPGRIP1,
ACADM, MIR3142HG, ENSG00000259242, AC244517.9, PDF, AC007493.2, TAAR2, LIAS, CNTNAP1, FTCDNL1, MTRR, DNAH1, ENSG00000220130, ELMOD3, POLR2K, SPACA9, LAMB3, ADAMTS17, H2AC6, ENSG00000181355, IGF2BP1, AC022150.1, TSNAXIP1, AC115618.1, TAMALIN,
AL356311.1, CORO6, RNU6-588P, COMMD5, MIR5571, ENSG00000260209, TIRAP, PAN3, BFAR, TFDP3, ZDHHC23, FGF11, SPTSSB, CCNJL, DRAXIN, DHFR, AIDA, APLP2, SSR4P1, ENSG00000176912, NHLH1, MAGEE2, TBX18-AS1, MADD, KLRC1,
MIR1827, SNORA64, PRSS27, HES4, ENSG00000237854, C9orf40, NGFR-AS1, ENSG00000260479, KRT81, EWSR1P2, CPEB2-DT, AC010547.2, RAB8B, STPG1, TRAM2-AS1, KRT71, PLA2G4B, ENSG00000269038, BPHL, AC009831.1, SH3TC2-DT, MIR539, CCDC122, CTDSP1, LOC102724087,
AC010336.1, GLA, ALKBH8, ADM2, FBXL19-AS1, SAFB, ABCC5-AS1, EEF2KMT, PAPLN, EZH1, DHRS4-AS1, IL27RA, ENSG00000239809, ADSL, AC005786.2, ENSG00000219993, DPYSL5, CALM3, SNRPA1-DT, RPL7L1, MRNIP, ENSG00000178082, SF3A3, DNMT3B, WASHC4,
PPATP2, NINJ1, ELAVL3, MIDN, MARCKS, STX17, PSMA2, LINC02324, SFXN2, ASTN2-AS1, BOP1, AC005692.1, UBA6, ENSG00000214593, CACNG6, PGBD4, EREG, ATP9B, SMYD3, SESN3, SRSF3, RILPL1, ENSG00000279605, TNNC1, Metazoa_SRP,
SKOR1-AS1, IMPACT, THAP9-AS1, CLN5, SRGAP2B, DAD1, APEH, OXA1L, ZNF491, CHST6, TRAV16, AC064807.3, ENSG00000232454, SLC68A1, RNA5SP44, ENSG00000268790, AC008440.3, SEC13, TVP23C-CDRT4, IMP4, BICD1-AS1, MFGE8, FCRL6, ENSG00000225078, ELF3,
AANAT, MBTD1, AL161645.1, THAP9, ZNF285, MANEAL, ENSG00000280137, LOC124900192, OSGIN1, ZNF417, EXOC3, RN7SL808P, SSMEM1, RASSF1-AS1, ENSG00000261332, MGST3, SLC61A1, KLHDC8B, ENSG00000247570, G6PC3, LOC124909376, PSMC3IP, AC005944.1, PROSER1, IDNK,
DNASE1L3, INSYN2A, STPG3-AS1, ASCL2, ENSG00000250933, PET117, ECSCR, ENSG00000237265, TEN1, ENSG00000258665, AC106871.1, DPY19L1, MCM8-AS1, IRF2BP2, CDK2AP1, SNORA80A, ZFHX3-AS1, HPGD, CEP63, SIGLEC11, HSBP1L1, BCS1L, ENSG00000225920, ABHD3, LINC00964,
ENSG00000278895, SSTR5, MRPL28, FAM240A, AC091045.1, PI4KAP1, SHPRH, NBR1, VPS25, TMEM80, ENSG00000259269, NIPAL2, SLC13A3, BAG6, AZGP1, TTC41P, CCM2, HCAR2, ZFAND6, CORO1C, DLGAP3, FAM184B, ALG5, FIBCD1, UHRF1,
JPH2, NCAM1-AS2, ENSG00000251682, MIR4253, NUP133, AC087477.3, OR2B11, AL592431.2, ENSG00000275038, OPA1, BRWD1P3, MYL12A, SDHAP2, C1QTNF9, TONSL, AC239727.1, RNU7-134P, ZNF302, ARPP21, AC005256.1, RNU4-20P, CNDP2, DNAH6, ENSG00000272274, TFR2,
LENG8-AS1, VGLL4, DYNLT1, ALDH1L1, AC069307.1, GPR137B, PIGP, FAM167A, NTSR1, ACTE1P, AC078850.2, AVPR1B, ENSG00000265261, USP8, TRBV7-9, SNRPB2, FARS2-AS2, ZNF426, H3-3A, ENSG00000228966, ENSG00000226938, ENSG00000233928, CDYL-AS1, JTB, ENSG00000111850,
ANKRD13C, CAPN9, HMGN1P12, MARCOL, IGF2BP2-AS1, ELAC2, ENSG00000240667, RMND5A, ENSG00000252192, LIN54, ENSG00000279428, RNVU1-14, NMU, WDR75, NOTO, LCT-AS1, ENSG00000258982, AURKA, PTPRH, MAP3K5, MIR1302-8, ALDOC, ENSG00000213236, ENSG00000275146, SEL1L3,
CCDC102A, DYRK3, CYP4B1, PRNT, RFFL, RWDD2A, MT-TQ, ENSG00000234705, SLC52A3, MIR5582, DYNC2I2, AC093503.2, EFEMP2, LEMD2, AL358473.1, ENSG00000267314, IRAG2, ATP6V0A4, IKZF1, AC010335.1, RNVU1-3, PHTF2, ANPEP, AL117190.2, UBE2D2,
ADCK1, ITM2A, CHKA, FBXO36, ENSG00000235083, PRPSAP2, NRSN2, MIS18A, ZNF518A, KAT7, PIGO, STX10, MIR4324, C1orf21-DT, MACC1, NDOR1, ENSG00000270299, EPB41, ANKHD1, MIR4512, SWT1, ZNF771, BSN, ENSG00000269514, ODAD1,
RN7SL546P, ENSG00000261575, ZFAT, DPCD, AL157392.4, VOPP1, SNHG29, B3GNT2, ZNF514, RRP12, FAM162A, NFE2L3, RSPO2, LNPEP, SDCBP2, GATD1, CDCA8, GFPT1, AL590666.3, UQCC6, CEP44, UBE2F-SCLY, CCDC61, ENSG00000235586, FBLN5,
RNF216P1, ENSG00000230913, HORMAD1, RNF169, PLEKHH2, MIR6089, SCRN1, KRTAP12-2, AC244517.11, LINC02032, ENSG00000283245, LOC124902860, ZNF641, RPS5, H3C1, CNTNAP2, NOX1, CGB2, GRK3-AS1, ENSG00000264289, KDM8, PDGFA, RNU6-148P, CELF1, ENSG00000279044,
TSPYL1, ENSG00000255280, SLC9A7P1, NOL4L, ENSG00000236123, MS4A7, ADIRF, LOC105371887, ENSG00000250068, SEC14L1, ATP2A1, CSF2RA, YJU2, PHACTR2, TXNDC12, ARID3C, ENSG00000254860, AC010976.1, NACC1, ENSG00000224897, CTH, ZNF200, XRN2, TNFSF13, ADPRM,
RPS6KC1, TRBD1, ENSG00000158747, RAPGEF6, AL583722.3, COQ3, RPL36P12, MRPL55, UBE2Q2P13, GNL3L, APLP1, ENSG00000280755, ENSG00000225400, PSMD10P3, SNORD56, PLEC, BMP1, COL5A1, RPL18P4, PTP4A1, AL136501.1, ENSG00000260861, UNC5A, SHROOM1, IGHV8-51-1,
AC112503.2, HSPBP1, ENSG00000279255, NAT9, LINC01494, POPDC1, LINC01555, SYBU, LINC03011, TSLIG1, ENSG00000236658, SLCO5A1-AS1, ENSG00000276609, SLC29A1, LRRC78P, FAM184A, EFCAB12, DISP2, RNF128, ENSG00000271264, ENSG00000262777, KLHL42, ENSG00000260674, ENSG00000233827, ESR1,
KCNJ4, COQ7, MYH2, MELTF, NMI, AC114489.1, ENSG00000220076, ZFHX4, KIF26A, TCTN1, MUC22, CWC27, LOC101927896, FAAP24, TAS2R2, NARS1, MYO15B, GJA1, MIR3677, SLC17A9, FRMPD2, ENSG00000231095, H2AZ2-DT, KCNK9, PTBP1,
PAFAH1B3, PKD2, GJB7, LINC02902, STAG3L3, LINC01964, PGBD1, AC005972.3, IFT56, ENSG00000229539, H1-3, RN7SL162P, AASDHPPT, SNHG26, PAPSS1, ADAMTS2, SCEL, MIR5188, NHLRC4, ENSG00000235993, AC136475.7, ENSG00000275254, CHEK1, TBX1, AHNAK2,
PARP10, SNHG20, ANKHD1-DT, LOC107986277, HAUS7, ENSG00000262691, SEPTIN3, AP000786.1, LINC01484, DFFB, SPACA3, SRSF9, SNHG33, ELOVL2-AS1, ENSG00000263017, ENSG00000213904, SCGB2B2, LINC01721, RN7SL560P, RN7SL843P, KTN1-AS1, AC074044.1, ANXA13, ENSG00000239899, CRK,
TP53I11, TSLIG2, RPUSD3, AC011933.4, AL118558.3, RPL21P127, HSD17B4, SLC26A7, ZYG11B, ZNF621, TRBJ1-2, ENSG00000258120, ENSG00000226243, CEND1, LRIG1, NANP, GRAMD1A, AC022784.3, JPT2, ENSG00000267581, ENSG00000265015, DBIL5P, DGKA, PAX5, PTPN12,
MTSS1, ENSG00000280312, IQANK1, ENSG00000274381, MIR7977, NECAB2, SLC15A2, ENSG00000283445, FNDC1, GPR17, INIP, LDAH, ZFPM1, ENSG00000255370, ECE2, REL, MAN2A1, EFR3A, DCAKD, RAB11FIP1, TMEM14B-DT, RIC8A, ACCS, MAP3K1, ANO3,
CHD1, COMMD8, ENSG00000248215, CFAP276, RPL31P13, SMPDL3B, RNU6-1138P, GPR119, ENSG00000270495, STOM, GPR19, FBXO3, ENSG00000258624, ENSG00000279444, SSTR5-AS1, FGFR1, ENSG00000266501, RAB6D, PITX3, TSC22D1-AS1, FAM221A, HEATR6, ERVW-1, KRTAP10-12, GSG1,
STRIP2, AC092067.1, KANSL2, TNFRSF8, AL450426.1, SGK2, IL1R1, ENSG00000278275, DUSP13B, MROH8, AC063943.1, SGMS1, PPP1R42, DSP-AS1, LOC124904382, ZNF620, ATXN7L3B, LOC105376060, YARS2, ENSG00000246250, ARC, HSD3B7, TCF7L1-IT1, HOXA10, ENSG00000279394,
AL023806.1, TOP3B, ENSG00000280148, AC011481.1, LGALS1, ENSG00000280216, GRIN2C, NIBAN2, ZFAND4, SYNRG, ENSG00000255679, HOXA13, TOB1-AS1, H3C7, AC084024.3, LSMEM2, CDADC1, ENSG00000227959, AFAP1, ENSG00000220446, TOX2, AC026202.3, RAB3GAP1, CAPN14, NDRG3,
FKBP7, ENSG00000255139, CCL17, TRRAP, NIBAN3, AL365181.4, TRPC6P1, CCT7, EPHX4, ENSG00000256861, TJP1, KRR1, HNRNPH3, AC004471.2, EZR, PIGW, NIPAL1, RSPH6A, ZNF18, TCF25, CEP68, HSPA8, MLF1-DT, RPAP2, SNORA70B,
DNAH5, CASTOR2, WDR27, SRXN1, ARMH1, ARRDC4, SCCPDH, PGRMC2, AL158151.4, AC099499.1, IFT27, NR2C2AP, SETD1A, PTPRG, RHOT2, IL25, TOX4, RASD2, XK, COPZ1, TOPORS, CNTN4, RNU6-1088P, MAN1A1, DCLK1,
ACAA1, ENSG00000270287, AC108488.1, LOC102724684, ASGR1, TXNL1, VSIG10, NECAP1, FXYD6-FXYD2, LINC01972, RB1CC1, HS6ST2-AS1, RNA5SP102, ENSG00000253882, ENSG00000230124, ARNT2, ZNF639, RPS6KB1, LINC02175, AL355482.2, MIR4733, SNORD34, MPPED2, ITPRIP, TCF7,
SERPINI1, U62631.1, ENSG00000272917, E2F5, RPS13, LOC105372143, C3orf86P, DTNA, ENSG00000219433, AL445490.1, AQP6, GINS2, AC016526.4, RAD9A, SZRD1, MID1IP1, ENSG00000268744, INSIG2, TRIP6, INO80B-WBP1, ENSG00000228737, MCL1, ENSG00000226329, SNORD45C, ENSG00000279422,
ENSG00000180071, KIF23, RAVER1, ENSG00000255427, PEBP1, TPGS1, HSD17B7, SMPD4P1, AL360169.1, ENSG00000279625, TMPRSS11E, ENSG00000249112, RPS2, ENSG00000224535, NEMP2, SLC22A7, KLHL13, LIFR-AS1, SEC11C, NRAL, MICALL1, ADO, SDCBP2P1, MIDEAS-AS1, MEX3C,
MIR890, PPIA, MAF, ENSG00000283635, LINC01275, MFRP, DENND2C, AC020978.5, RERG, OLFM3, TNFRSF21, HERC3, TMED4, WFDC3, ZNF295-AS1, KLF16, H3P32, BTLA, IRF2BP1, RPS27P30, ENSG00000264070, TNNI3K, CD22, CRTC3-AS1, ENSG00000202249,
ZNF717, ZNF286B, LSM10, RPL21P95, TBC1D10C, ENSG00000236514, RASAL2-AS1, C11orf24, ZNFX1, BAIAP2L1, ENSG00000272617, MAIP1, DPH6, LOC105372480, OR51B5, MTOR, SFT2D1, CITED2, LOC124904631, AURKAIP1, AP3M1, ENSG00000280319, ACTG1P14, ENSG00000280607, ARRB2,
PCBP1-AS1, AC010401.1, POU5F1, BTF3, PCBP4, ZNF81, SEC61B, PFDN4P3, AL645608.8, MED4, ENSG00000236858, BTG2-DT, STX16-NPEPL1, PLGRKT, CPNE7, SNORD73A, FGF12, ENSG00000215900, ENSG00000244193, ENSG00000238018, FAM20B, TIGIT, ENSG00000228044, WASHC2C, RPS21,
ENSG00000234421, NPHS1, ADAMTS19, AL589935.1, NRK, EEF1A1P31, COL4A3, TM4SF18-AS1, ENSG00000266575, OVGP1, PLCB4, MYO1H, DIP2C-AS2, MIR2278, AL021707.3, NAB2, ZFPM2, ANAPC1, RNF130, ENSG00000184220, RNU6-611P, RNF220, DNAAF9, GHRHR, MZB1,
AL133268.2, LINC00886, AC073429.1, ENSG00000234102, SLC19A2, GGCT, RNA5SP356, CAV1, GCK, LINC01641, RHBDD1, AC097381.3, LIMA1, ENSG00000226499, FBXL6, ENSG00000280417, OR1X1P, RECK, PTH1R, FADS1, FIP1L1, HSH2D, AC004494.1, MTMR1, STAG1,
IL12RB2, TMEM248, HTATSF1, AC245884.1, ME1, USP1, RIMKLB, ENSG00000254271, B3GAT2, AC120024.1, KAZALD1, ENSG00000250519, MIR3646, DCDC2B, RUSC1, HCG15, AF129408.1, PPME1, PDZK1, ENSG00000241456, ARRDC2, LINC00570, AC118553.1, RFXAP, PROCA1,
AC020980.1, SNX15, SNORD14B, ENSG00000243744, ENSG00000277553, AL121906.1, PDZPH1P, PCP4L1, ENSG00000280368, ST8SIA4, ING5, ENSG00000270705, TLL2, SFR1, LASP1NB, KCNF1, LOC105375115, MPV17, RANBP1, CCN1, UPP2, RPL12P46, USP9X, AL117332.1, TNFRSF1A,
ADAMTS7, PIGV, CCNF, AC016907.2, ENSG00000274154, SMARCA4, XYLT1, INTS6L, MIR3659, WDR54, RFC5, RPL8P2, FBXL9P, ITGA4, ENSG00000259595, RNA5SP435, MTCO2P23, NDUFAF5, EMG1, APOB, HPF1, IGSF23, AC008525.2, AC022973.4, RNU5F-4P,
RPL7AP70, SKAP2, AFG3L1P, SPTLC2, RAB9A, AC023137.1, SNPH, ABHD11, MAP6D1, ZFTRAF1, ENSG00000255330, DCAF11, NIM1K, AC079380.1, METAP1D, LINC02766, NDST4, TIAF1, FAM171A2, TSPAN33, ENSG00000258256, LOC105379327, ERICH3, CAT, NR2F2-AS1,
HM13, HARS2, FOXP4-AS1, CHTOP, TRAPPC2B, LOC101927495, AC005041.3, PHKA2, XPO6, AC087276.2, ENSG00000272645, SLC25A1P5, PGS1, MIR7157, ENSG00000282199, ENSG00000283549, POLR3A, AL355001.2, EDF1, LINC01144, MKRN3, PI4K2B, AC079305.3, NAV3, SLC35D4,
CCDC88A, DELEC1, PPP1R35-AS1, ENSG00000226330, STAT3, MLLT6, SHROOM3, ATAD5, PROSER2-AS1, ENO1-AS1, LMNTD1, AC092807.3, STAMBPL1, AC009088.3, MIOS, CNTROB, PCNA, AC097532.2, GOLT1A, AC008875.1, DNAJC12, NEMF, CRYM, CLEC12A, RNU4-40P,
RNA5SP242, NBPF14, LINC02945, RNU2-4P, FAM76B, SDHA, EIF3G, TMEM68, FBXW2, AP000915.2, RN7SKP186, MAPK11, GINS4, RN7SKP73, AP005131.6, AC119427.1, RNU2-17P, NNT, SIGLECL1, SEC16A, PIP4K2B, ENSG00000254635, LINC02275, RIC8B, CNOT6L,
WDR5B, NDUFB11P1, UGT8, PRELID2, LINC00240, VPS35, LAMB2, KRT17, AP4B1, ENSG00000211674, RPL31, LRAT, FBXL8, ICE1, ENSG00000225858, KIRREL2, ENSG00000230310, PPP2R1A, ENSG00000238132, WDR4, BCL2L2-PABPN1, PTK6, ABHD2, WDR5B-DT, AC005779.2,
ENSG00000254949, AL513165.1, TDRD10, WHRN, PPIEL, RPS13P6, UBIAD1, ABI1, FZD9, FLAD1, RNA5SP525, ARL4D, DDERMMAL, LURAP1, DIO1, LOX, AC005544.1, PCSK6, IL17RC, MSANTD2-AS1, ZC3H6, NUDT11, CPNE8, MIR5093, AC022916.1,
PUF60, JAZF1, MTFMT, RPL32P13, CPSF1P2, ENSG00000253631, CATSPERH, LINC02572, SENP2, CERS4, TRMT2A, ENSG00000248652, ZNF511, MIR3161, OVCA2, SUSD6, ENSG00000253670, ABCB6, AC007881.3, SNX10-AS1, CMTR2, MTND5P10, PCNX2, CDKN2AIP, TAGAP-AS1,
FAM171A1, AC021134.1, ENSG00000260519, ENSG00000246560, FURIN, AL391097.1, MBLAC2, PRR15L, PDCD2L, ENSG00000273270, ENSG00000223485, H4C2, TGM2, RRM2B, ENSG00000248235, PDE3B, GRB14, PCDHGB1, LIN52, GOLGA3, TCF20, AC022364.1, TM7SF3, AL353604.1, SUN5,
IBA57-DT, AKR1B1, VWDE, ZDHHC11, DGLUCY, MRGPRG-AS1, TUBB4B, IDH3B, AL732314.6, ETV5, COX6C, NAA50, BTBD18, DRC5, EHD3, ENSG00000260274, OPTN, WAS, EPHA4, ZNF790-AS1, TRAPPC11, ITPKC, TPD52L1, ACVR1B, FUT1,
HIST2H2AA3, PHF13, TRIT1, KLRG1, RNF149, ENSG00000250264, ENSG00000279689, ST8SIA5, SMIM22, JDP2, FZD7, ENSG00000243300, TBCB, SNX2, AC002401.4, CELSR2, IVNS1ABP, ATF7IP, SH3PXD2A-AS1, METTL18, LINC02112, ACTN3, VAT1L, UBE2R2, ENSG00000219553,
RAX2, INTS4, SNORD58B, SYNCRIP, ZBTB16, AP1M1, ATL3, AC092295.1, FBN3, LOC124903883, AC011473.1, DUS2, LINC01962, AC044839.2, TRIM55, AP001434.1, CRELD1, LINC02875, LMAN1L, SYNE1, LINC02392, AC092071.1, MTRF1L, ENSG00000226644, ENSG00000234680,
UBE2D1, CKAP2, IRF1, CYP2A7, IGHVIII-38-1, MGST1, SYT11, THOC5, ISL2, MTCO2P21, HDAC4, LINC02071, RN7SL525P, ATP6V1G2, ENSG00000237361, AIFM1, RN7SKP126, TMEM232, SACK1H, CLIP1, TULP3, LINC02980, PRRT3-AS1, MICAL3, ENSG00000167807,
ZNF76, LOC105375992, UBN1, GADD45A, TMEM181, ENSG00000224662, ENSG00000259723, ENSG00000253460, CSE1L, ENSG00000273249, HSPB7, AL021878.2, ENSG00000261485, PUS1, AC073050.1, NAGK, RAB19, ENSG00000271109, ZSCAN26, ENSG00000219575, RN7SKP263, LINC00885, FBP1, MEN1, RCBTB1,
MTCL1, OR2U1P, RGS20, PIH1D1, C6orf136, IGLVIV-53, ZNF66, AC015660.3, SH3D19, KIAA0586, EIF4EBP1, MIR95, SLC38A12, CNTN3, IGHV4-55, ENSG00000254552, PPP1R7, ENSG00000280177, IGHD3-10, SRA1, IL15, RPLP2P4, AC097451.1, ENSG00000223503, NAXD,
UNC93A, ECI2-DT, FAM81A, ENSG00000271418, ANKRD29, MIR7153, HGH1, B3GALT6, ENSG00000230415, NT5C3A, RPL37P5, ENSG00000269476, IMP3, ENSG00000249888, AL354919.2, ZNF407-AS1, ENSG00000261459, SIRPB1, ENSG00000226987, THAP7-AS1, FZD3, AC073655.2, PPP1R14B-AS1, SINHCAF, CSNK2A2,
IRF4, ENSG00000279640, STARD3NL, CFAP251, AL391095.2, TP53BP2, PEX39, CNBP, SCN9A, MARCHF5, ENSG00000249116, LINC01782, HOXB3, AGAP3, SLC39A13, FBXO46, AC010132.4, ENSG00000256276, ENSG00000279692, ENSG00000196242, MIR219A2HG, STX16, ENSG00000203546, VTCN1, RGL2,
MIR7852, RGS9, MBIP, UMOD, ENSG00000251118, OGFOD2, FAABTP, SMG6, DCAF7, ENSG00000257718, AC092130.1, PRRX2-AS1, ENSG00000279799, SNX8, DIP2C, CGGBP1, CDK5, ENSG00000254914, ENSG00000246877, SNORA11, TAF13, SCAT1, LINC01756, RPS18P3, TMEM25,
MT-TY, ENSG00000249333, ENSG00000234556, SLFN13, IVD, OAT, KCTD7, BCAS3, LOC105371083, AL009181.1, ZNF785, IGBP1C, DDX59-AS1, LINC00216, RAP1B, MIR2052HG, MIR670HG, SEC31A, DNAJC17, ENSG00000264300, ENSG00000272057, SRSF1, BRME1, KIAA0825, BCDIN3D,
AL133481.1, CDC20-DT, FOXI1, SDF4, KBTBD2, ZNF587B, TRPC2, H1-1, SLC12A2, GORAB-AS1, SLC50A1, PFKFB3-AS1, ABHD6, TBX15, ICAM3, RITA1, GRIPAP1, HACL1, CMC2, RTL4, ENSG00000225549, ARSK, SLC39A11, RGR, MRPL36,
AC073333.1, SNX12, HLA-A, BAALC, LARP1B, TMEM238, AL139124.1, ENSG00000237951, ENSG00000276413, AL162384.1, AMOTL1, ENSG00000276627, ATP11C, SMIM29-AS1, TESK2, ENSG00000233529, ENSG00000203321, AL391069.3, ENSG00000204529, DHRS13, RPS6KA1, LETM2, BRIX1, CAPZA1, PDE7B-AS1
